endoplasmic reticulum-Golgi intermediate compartment organization
Rattus norvegicus, Gene Ontology annotations

A process that is carried out at the cellular level which results in the assembly, arrangement of constituent parts, or disassembly of the endoplasmic reticulum (ER)-Golgi intermediate compartment.

Identifier: GO:0097111
Synonyms: endoplasmic reticulum-Golgi intermediate compartment organisation; ER-Golgi intermediate compartment organization; ERGIC organization
Parent terms: is a organelle organization
Aspect: biological process
Evidence codes: IEA electronic annotation; ISO sequence orthology; ISS sequence or structural similarity

Genes annotated directly (1):
- Stx17 (syntaxin 17): involved in, ISS; IEA; ISO
